Organism: Danio rerio
Source: Gene Ontology annotations
Aspect: biological process
Evidence codes: IBA biological aspect of ancestor; IDA direct assay; IMP mutant phenotype; ISS sequence or structural similarity

Genes annotated directly (4):
- nhej1 (nonhomologous end-joining factor 1): involved in, ISS
- prkdc (protein kinase, DNA-activated, catalytic subunit): acts upstream of or within, IMP PMID:27810924 | involved in, IBA
- rag2: acts upstream of or within, IDA PMID:32139788
- xrcc4 (X-ray repair complementing 4): involved in, IBA

GO term: immunoglobulin V(D)J recombination
The process in which immunoglobulin gene segments are recombined within a single locus utilizing the conserved heptamer and nonomer recombination signal sequences (RSS). For immunoglobulin heavy chains V, D, and J gene segments are joined, and for immunoglobulin light chains V and J gene segments are joined.
Identifier: GO:0033152
Synonyms: immunoglobulin V(D)J joining
Parent terms: is a somatic recombination of immunoglobulin gene segments; is a V(D)J recombination
Child terms with annotated genes: immunoglobulin heavy chain V-D-J recombination (1)
